Organism: Mus musculus
Source: miEAA, miRWalk GO mature

microRNAs (14):
- mmu-miR-135a-5p
- mmu-miR-136-5p
- mmu-miR-15a-5p
- mmu-miR-16-5p
- mmu-miR-17-5p
- mmu-miR-20a-5p
- mmu-miR-24-3p
- mmu-miR-297a-5p
- mmu-miR-324-3p
- mmu-miR-425-5p
- mmu-miR-541-5p
- mmu-miR-758-3p
- mmu-miR-7b-5p
- mmu-miR-9-5p

microRNA set: GO0008088 axon cargo transport
